Disease: Atrial thrombosis
Species: Homo sapiens
Database: DisGeNET, all sources
UMLS: C0340517
Class: Disease or Syndrome

Score below 0.1, mostly text-mined (6):
- SERPINC1 (serpin family C member 1)
- F5 (coagulation factor V)
- IL6 (interleukin 6)
- PCYT1A (phosphate cytidylyltransferase 1A, choline)
- THBD (thrombomodulin)
- CERNA3 (competing endogenous lncRNA 3 for miR-645)
